MYT1L (myelin transcription factor 1 like)
Homo sapiens, ChEA3 tissue library, colon

Content: genes co-expressed with the factor in samples of this tissue

Co-expressed genes (300):
ZNF556 AC073065.3 RP11-153I24.5 CTD-2521M24.4 RP11-536C10.3 RP11-804M7.1 RP11-570L14.1 GRAMD4P3 RP4-701O16.5 GEMIN6 RP11-124D2.7 IGHVII-30-43 ZNF70 RP11-208P4.1 ZNF665 MROH7 LRRC57 LDHBP1 CA5A REXO1L1P CDHR4 DNAJC5B KCNJ6 PACRGL ZNF585B
BORCS8 BTBD19 PGM5P2 AL136097.1 TAF8 ZNF347 RIMS2 TARM1 C15orf40 RP11-566K19.12 ZNF90P3 RP11-331G2.6 ASTN2 ZBTB8A C5AR2 ZNF66 SEPTIN7P2 ZBTB25 E2F3P2 ZSCAN22 XPNPEP3 ZNF793 GABPB2 ZNF90 FUT8
BOLL MTFMT INGX PCDH11Y AC110926.4 DIRAS2 CFAP97D1 AL354828.1 SFI1 TBC1D8B TRIM72 KPNA5 MAP1LC3C ZNF490 YIPF4 ZNF506 ZNF554 RP11-814E24.1 ADAMTSL3 MAB21L3 MTND2P12 BLOC1S6 IRGQ GOLGA6L22 RP11-47I22.4
METTL21A CFAP54 EBPL CRX TRIM16L HELB AC111200.2 RILPL2 BBS5 TMEM45A TSPAN10 ZNF283 AGO3 ZNF426 RPS6KA5 SVOP WDR31 ZNF567 ELOCP33 AP1M1 ZBTB8B SLC35E3 PIPSL TMEM182 NKAP
TMEM212 HNRNPA1P40 SLC27A5 RP1-296G17.3 ZNF850 GATD1 KIAA1328 DNAAF1 TMEM145 HEMK1 TMEM192 LRMDA AC004813.1 CYP3A43 SAG RP11-307A17.2 PCDHGA6 AC019109.1 AC008565.1 PRSS27 ZNF26 AS3MT AC079753.4 ZNF383 ZNF766
AC005176.2 PCSK5 ANKLE2 FBXO43 STAC2 ZNF8 MYLK3 HAP1 RP11-536C10.21 HLA-V RP11-10O17.1 USP17L11 NEDD4 SLC60A2 ZNF726 MIR9-1HG CNKSR3 RPS6P20 FAM221A HMGB1P39 ATXN3 SYT5 ABCA13 TRIM73 ZNF431
WDPCP CCNB3P1 SFT2D2 DHODH CTC-281F24.3 FSIP2 MTO1 CTC-539A10.7 CTRC PNPT1 FEM1A SCAI TSLIG3C RP11-586D19.1 CCDC90B TMEM266 HOGA1 ASB3 SLC26A8 XKR4 RIPPLY3 SPACA9 ODF2L RP11-192H23.4 MAS1
HHLA1 LAMB4 ARIH2OS SHISA9 LYRM4 SOD2 TBXA2R TRIM41 FAM153CP RNFT2 ZNF713 LRCH3 FLG2 CMB9-22P13.1 LRTOMT C12orf76 RP11-270M14.1 FBXL18 ARL10 SH2D3A AF111168.1 WTIP IAPP NPFFR1 GTF2IRD2
CEACAM22P ZDHHC24 P2RX5-TAX1BP3 CCDC150 MORC4 SLC36A2 LRRC37A7P PSMD9 ATP9B ZNF765 ATCAY KCNG4 NIFKP4 ADRA1A KRT26 TRAPPC5 MGC2752 LCA5L CFAP74 ELMOD1 ZNF543 RNF115 TERB1 TSGA13 NME7
ZNF843 SPMIP5 METTL2B ZNF527 ZNF791 RPP14 AC109486.1 SYNPO2L KLK2 MLANA ZNF382 SKINT1L HYPK ZNF738 LAIR1 CCDC27 RP11-15G8.1 CCR4 USP33 CHST12 LPO DAND5 PGBD4 KCNK6 AC074019.2
CA5B FTO RP11-390M11.1 IGHVII-44-3 SPACA6 CCL5 CERS5 TRUB2 TMEM120B ZNF7 ZNF19 XXBAC-BCX105G6.12 PCYT1B CCDC125 TCF23 ATP1A4 KLF2P4 GOLGA8R C4orf36 FAM74A4 CYSLTR1 GFOD2 QTMAN MPV17L AC017081.1
AC017081.3 ZNF677 ZNF724 FAM228B WFDC8 HERC2P8 ORAI2 ACKR2 PRR21 RNF222 C2orf81 NR1I3 AC007040.11 RBM22P2 HNRNPA1P54 ZNF891 KCNE4 HERC2P5 GSDMA PRR19 ZC3H8 CYP1A2 CCDC122 LTBR NANOG
